positive regulation of phospholipase C/protein kinase C signal transduction
Homo sapiens, Gene Ontology annotations

Any process that activates or increases the frequency, rate or extent of phospholipase C/protein kinase C signal transduction.

Identifier: GO:0141214
Synonyms: positive regulation of PLC/PKC signal transduction
Parent terms: is a positive regulation of intracellular signal transduction
Regulates: positively regulates phospholipase C/protein kinase C signal transduction
Aspect: biological process
Evidence codes: IDA direct assay; IEA electronic annotation

Genes annotated directly (6):
- ABL1 (ABL proto-oncogene 1, non-receptor tyrosine kinase): involved in, IDA PMID:10713049
- ARHGAP6 (Rho GTPase activating protein 6): involved in, IDA PMID:18434237
- CCL19 (C-C motif chemokine ligand 19): involved in, IDA PMID:14592837
- CCL21 (C-C motif chemokine ligand 21): involved in, IDA PMID:14592837
- CCR7 (C-C motif chemokine receptor 7): involved in, IDA PMID:14592837
- PTGER1 (prostaglandin E receptor 1): involved in, IEA
